# dephospho-CoA kinase activity

Organism: Macaca mulatta
Source: Gene Ontology annotations
Aspect: molecular function
Evidence codes: IBA biological aspect of ancestor; IEA electronic annotation

Catalysis of the reaction: 3'-dephospho-CoA + ATP = ADP + CoA + 2 H+.

Genes annotated directly (2):
- COASY (Coenzyme A synthase): enables, IBA; IEA
- DCAKD (dephospho-CoA kinase domain containing): enables, IEA; IBA

Identifier: GO:0004140
Parent terms: is a kinase activity; is a phosphotransferase activity, alcohol group as acceptor
